# rno-miR-653-3p

Organism: Rattus norvegicus
Source: miRDB v6.0
Method: targets predicted by MirTarget, scored from 50 to 100; a score above 80 is most likely real

Predicted targets, score 80 to 90 (38):
- Fam20c (FAM20C, golgi associated secretory pathway kinase)
- Qsox2 (quiescin sulfhydryl oxidase 2)
- Gulp1 (GULP PTB domain containing engulfment adaptor 1)
- Meis2 (Meis homeobox 2)
- Pdia6 (protein disulfide isomerase family A, member 6)
- Mbd6 (methyl-CpG binding domain protein 6)
- Naalad2 (N-acetylated alpha-linked acidic dipeptidase 2)
- Ncoa6 (nuclear receptor coactivator 6)
- Glrx (glutaredoxin)
- Hps3 (HPS3, biogenesis of lysosomal organelles complex 2 subunit 1)
- Mpc1 (mitochondrial pyruvate carrier 1)
- Pfkfb1 (6-phosphofructo-2-kinase/fructose-2,6-biphosphatase 1)
- Impact (impact RWD domain protein)
- Taf3 (TATA-box binding protein associated factor 3)
- Asah2 (N-acylsphingosine amidohydrolase 2)
- Tmem47 (transmembrane protein 47)
- Foxj3 (forkhead box J3)
- Cntd1 (cyclin N-terminal domain containing 1)
- Stag2 (STAG2 cohesin complex component)
- Anks6 (ankyrin repeat and sterile alpha motif domain containing 6)
- Omg (oligodendrocyte-myelin glycoprotein)
- Gins2 (GINS complex subunit 2)
- Tbl1xr1 (TBL1X/Y related 1)
- Krt20 (keratin 20)
- Necap1 (NECAP endocytosis associated 1)
- Sema3c (semaphorin 3C)
- Ticam2 (TIR domain containing adaptor molecule 2)
- Ccr9 (C-C motif chemokine receptor 9)
- Emc3 (ER membrane protein complex subunit 3)
- Map1b (microtubule-associated protein 1B)
- Plcb1 (phospholipase C beta 1)
- Ift20 (intraflagellar transport 20)
- Smarcad1 (SNF2 related chromatin remodeling ATPase with DExD box 1)
- Jag1 (jagged canonical Notch ligand 1)
- Itprid2 (ITPR interacting domain containing 2)
- Matr3 (matrin 3)
- Tram1 (translocation associated membrane protein 1)
- Phf23 (PHD finger protein 23)

Predicted targets, score 90 to 100 (12):
- Adora2b (adenosine A2B receptor)
- C17h6orf62 (similar to human chromosome 6 open reading frame 62)
- Dr1 (down-regulator of transcription 1)
- Ezh2 (enhancer of zeste 2 polycomb repressive complex 2 subunit)
- Gng5 (G protein subunit gamma 5)
- Nr3c1 (nuclear receptor subfamily 3, group C, member 1)
- Prkag2 (protein kinase AMP-activated non-catalytic subunit gamma 2)
- Slc4a4 (solute carrier family 4 member 4)
- Tspan5 (tetraspanin 5)
- Wdr26 (WD repeat domain 26)
- Zbtb43 (zinc finger and BTB domain containing 43)
- Zmat4 (zinc finger, matrin type 4)
